# fructose-2,6-bisphosphate 2-phosphatase activity

Organism: Sus scrofa
Source: Gene Ontology annotations
Aspect: molecular function
Evidence codes: IBA biological aspect of ancestor; IEA electronic annotation

Catalysis of the reaction: D-fructose 2,6-bisphosphate + H2O = D-fructose-6-phosphate + phosphate.

Genes annotated directly (3):
- TIGAR (TP53 induced glycolysis regulatory phosphatase): enables, IEA; IBA
- PFKFB2 (6-phosphofructo-2-kinase/fructose-2,6-biphosphatase 2): enables, IEA; IBA
- PFKFB1 (6-phosphofructo-2-kinase/fructose-2,6-biphosphatase 1): enables, IEA

Identifier: GO:0004331
Parent terms: is a sugar-phosphatase activity
